Organism: Homo sapiens
Source: Harmonizome dataset Pathway Commons Protein-Protein Interactions
Set type: interacting protein
Association: protein-protein associations from low-throughput or high-throughput protein-protein interaction data
Measurement: association by data aggregation

Genes (73):
AHCYL1 AHCYL2 AKAP9 ALB ASPRV1 ATG7 ATXN7L2 CALML3 CALML5 CAND1 CDC6 CDSN CIP2A COPG1 DCAF1 DNAJB6 DSC1 EGFR EIF4A1 ERCC1 ERCC4 F7 FABP5 FLG HMGB1
HP HSPB1 IGHA1 IGHM IGKV1-5 IGLC1 IPO7 KEAP1 KPNA1 KPNA3 KPNA4 KRT4 MAGED1 MKLN1 MSH2 MYH11 MYO1C NCAPD3 NKD1 NUP153 NUP50 PGAM5 PPME1 PPP2CA PPP2R1A
PPP2R1B PPP2R2A PPP2R5D PPP5C PRKCI PTPA RANBP9 RANGAP1 RBL1 S100A8 SERPINA1 SERPINB4 SERPINB5 SLC25A13 SLX4 SLX4IP SQSTM1 TF TGM3 TIMM44 UBE2O UBR5 ZYX

Set: PPP2R3A
protein phosphatase 2, regulatory subunit B'', alpha. This gene encodes one of the regulatory subunits of the protein phosphatase 2. Protein phosphatase 2 (formerly named type 2A) is one of the four major Ser/Thr phosphatases and is implicated in the negative control of cell growth and division. Protein phosphatase 2 holoenzymes are heterotrimeric proteins composed of a structural subunit A, a catalytic subunit C, and a regulatory subunit B. The regulatory subunit is encoded by a diverse set of genes that have been grouped into the B/PR55, B'/PR61, and B''/PR72 families. These different regulatory subunits confer distinct enzymatic specificities and intracellular localizations to the holozenzyme. The product of this gene belongs to the B'' family. The B'' family has been further divided into subfamilies. The product of this gene belongs to the alpha subfamily of regulatory subunit B''. Alternative splicing results in multiple transcript variants encoding different isoforms.[provided by RefSeq, Jun 2010] (NCBI Entrez Gene Database, 5523)
Link: http://www.ncbi.nlm.nih.gov/gene/5523
